Organism: Bos taurus
Source: Gene Ontology annotations
Aspect: biological process
Evidence codes: IEA electronic annotation

Genes annotated directly (2):
- TBX21 (T-box transcription factor 21): involved in, IEA
- MTOR (mechanistic target of rapamycin kinase): involved in, IEA

GO term: T-helper 1 cell lineage commitment
The process in which a CD4-positive, alpha-beta T cell becomes committed to becoming a T-helper 1 cell, a CD4-positive, alpha-beta T cell specialized to promote immunological processes often associated with resistance to intracellular bacteria, fungi, and protozoa, and pathological conditions such as arthritis.
Identifier: GO:0002296
Synonyms: T-helper 1 cell fate commitment; Th1 cell lineage commitment; Th1 fate commitment
Parent terms: is a T-helper cell lineage commitment; part of T-helper 1 cell differentiation
